GO term: centrosome
Species: Aspergillus nidulans FGSC A4
Database: Gene Ontology annotations
Description: A structure comprised of a core structure (in most organisms, a pair of centrioles) and peripheral material from which a microtubule-based structure, such as a spindle apparatus, is organized. Centrosomes occur close to the nucleus during interphase in many eukaryotic cells, though in animal cells it changes continually during the cell-division cycle.
Identifier: GO:0005813
Parent terms: is a microtubule organizing center
Aspect: cellular component
Evidence codes: IBA biological aspect of ancestor

Shown not to apply (1):
- ANIA_10322 (putative Rad51 family DNA repair protein): is active in, IBA
